KDM5A (lysine demethylase 5A) (part 4 of 4)
Homo sapiens, GTRD 20.06

Method: at least one ChIP-seq meta-cluster of the factor in the promoter, -1000 to +100 bp from the transcription start site

Bound genes, continued:
RO60, ROCK1P1, ROGDI, ROMO1, RORA-AS1, RP9, RPA1, RPA2, RPA3, RPAIN, RPAP1, RPAP3, RPE, RPF1, RPF2, RPGR, RPGRIP1L, RPIA, RPL10, RPL10A, RPL11, RPL12, RPL13, RPL13A, RPL13P5,
RPL14, RPL15, RPL17, RPL17-C18orf32, RPL18, RPL18A, RPL19, RPL19P3, RPL21, RPL21P123, RPL21P47, RPL21P53, RPL21P54, RPL22, RPL22L1, RPL23, RPL23A, RPL23AP7, RPL23AP79, RPL23AP8, RPL23AP82, RPL24, RPL26, RPL26L1, RPL26L1-AS1,
RPL26P9, RPL27, RPL27A, RPL28, RPL29, RPL3, RPL30, RPL31, RPL31P11, RPL31P50, RPL32, RPL32P3, RPL34, RPL34-DT, RPL35, RPL35A, RPL36, RPL36A, RPL36A-HNRNPH2, RPL36AL, RPL37, RPL37A, RPL37A-DT, RPL37AP6, RPL37P21,
RPL38, RPL39L, RPL4, RPL41, RPL4P1, RPL5, RPL6, RPL6P18, RPL7, RPL7A, RPL7AP78, RPL7L1, RPL7P29, RPL8, RPL9, RPL9P10, RPLP0, RPLP0P12, RPLP2, RPN1, RPN2, RPP14, RPP21, RPP30, RPP38,
RPP38-DT, RPP40, RPPH1, RPRD1B, RPRD2, RPRM, RPS10, RPS10-NUDT3, RPS11, RPS12, RPS13, RPS14, RPS15, RPS15A, RPS16, RPS17, RPS18, RPS19, RPS19BP1, RPS2, RPS20, RPS21, RPS21-DT, RPS21P1, RPS23,
RPS24, RPS24P17, RPS25, RPS26, RPS26P19, RPS27, RPS27A, RPS27AP4, RPS27L, RPS27P18, RPS28, RPS29, RPS2P52, RPS3, RPS3A, RPS3AP34, RPS3AP7, RPS5, RPS6, RPS6KB1, RPS6KB2, RPS6KC1, RPS6KL1, RPS6P5, RPS7,
RPS8, RPS9, RPSA, RPSAP31, RPTOR, RPUSD1, RPUSD2, RPUSD3, RPUSD4, RRAGB, RRAGC, RRAGC-DT, RRAS2, RREB1, RRM1, RRM2, RRM2B, RRN3, RRP1, RRP12, RRP15, RRP1B, RRP36, RRP7A, RRP7BP,
RRP8, RRP9, RRS1, RRS1-DT, RSAD1, RSBN1, RSBN1L, RSF1, RSL1D1, RSL24D1, RSPH1-DT, RSPH3, RSPH4A, RSPRY1, RSRC1, RSRC2, RSRP1, RSU1, RTCA, RTCB, RTEL1, RTEL1-TNFRSF6B, RTF1, RTF2, RTKN,
RTKN2, RTL10, RTL5, RTL8B, RTL8C, RTL9, RTN4IP1, RTRAF, RTTN, RUBCN, RUFY1, RUFY2, RUNDC1, RUSC1, RUSF1, RUSF1-DT, RUVBL1, RUVBL2, RWDD1, RWDD2B, RWDD3, RWDD3-DT, RWDD4, RXRB, RXYLT1,
RYK, S100A16, S100A2, S100PBP, SAA3P, SAAL1, SAC3D1, SACK1D, SACK1E, SACK1H, SACM1L, SAE1, SAFB, SAFB2, SALL3, SAMD12, SAMD15, SAMD4A, SAMD4B, SAMM50, SAMSN1, SAMTOR, SAP130, SAP18, SAP30,
SAP30-DT, SAP30BP, SAP30L, SAPCD2, SAR1A, SAR1B, SARAF, SARNP, SARS1, SARS2, SART1, SART3, SASS6, SATB2, SAXO2, SAXO3, SAXO6, SBDS, SBDSP1, SBNO1, SBNO1-AS1, SBNO2, SBSPON, SC5D, SCAF1,
SCAF11, SCAF4, SCAF8, SCAMP1, SCAMP1-AS1, SCAMP2, SCAMP3, SCAMP4, SCAND1, SCAND3, SCAND3-AS1, SCAP, SCARA5, SCARB1, SCARNA13, SCARNA16, SCARNA2, SCFD1, SCFD2, SCG5, SCGB2A1, SCGB3A1, SCIN, SCLT1, SCLY,
SCN4B, SCO1, SCOC, SCP2, SCRIB, SCRN2, SCRN3, SCTR-AS1, SCYL1, SCYL3, SDAD1, SDAD1-AS1, SDAD1P1, SDCBP2, SDCBP2-AS1, SDCCAG8, SDE2, SDF2, SDF2L1, SDF4, SDHA, SDHAF1, SDHAF2, SDHAF3, SDHAF4,
SDHAP1, SDHAP2, SDHAP4, SDHB, SDHC, SDHD, SDR39U1, SDR42E1, SEC11A, SEC11C, SEC13, SEC14L1, SEC14L5, SEC16A, SEC22A, SEC22B, SEC22C, SEC23A, SEC23B, SEC23IP, SEC24A, SEC24C, SEC31A, SEC61A1, SEC61B,
SEC61G, SEC61G-DT, SEC62, SEC63, SECISBP2, SECISBP2L, SEH1L, SEL1L, SELENOF, SELENOH, SELENOI, SELENOK, SELENOM, SELENOO, SELENOOLP, SELENOS, SELL, SELP, SEM1, SEMA3B, SEMA3F, SEMA4A, SEMA4B, SEMA6C, SENP1,
SENP2, SENP3, SENP5, SENP7, SENP8, SEPSECS, SEPTIN1, SEPTIN2, SEPTIN4, SEPTIN7, SEPTIN7-DT, SEPTIN7P13, SEPTIN7P2, SEPTIN7P9, SERAC1, SERBP1, SERGEF, SERINC1, SERINC3, SERINC4, SERP1, SERPINB8, SERPINE2, SERPINH1, SERPINI1,
SERTAD2, SERTAD3, SERTAD3-AS1, SESN1, SESN2, SET, SETD1A, SETD2, SETD3, SETD4, SETD5, SETD6, SETDB1, SETDB2, SETMAR, SETX, SF1, SF3A1, SF3A2, SF3A3, SF3B1, SF3B2, SF3B3, SF3B4, SF3B5,
SF3B6, SFI1, SFMBT2, SFR1, SFSWAP, SFT2D1, SFT2D2, SFXN1, SFXN5, SGF29, SGK1, SGO1, SGO1P1, SGO2, SGSM3, SGTA, SH2B1, SH2D6, SH2D7, SH3BGR, SH3BGRL2, SH3BP1, SH3BP2, SH3BP5L, SH3GL1,
SH3YL1, SHARPIN, SHB, SHC1, SHC4, SHCBP1, SHE, SHISA5, SHLD1, SHLD3, SHMT2, SHOC1, SHOC2, SHPK, SHPRH, SHQ1, SIAH2, SIDT2, SIK2, SIKE1, SIL1, SIPA1L3, SIRAL1, SIRAL2, SIRT1,
SIRT2, SIRT3, SIRT4, SIRT6, SIRT7, SIVA1, SKA1, SKA2, SKA3, SKAP2, SKIC2, SKIC3, SKIC8, SKP1, SKP2, SLBP, SLC10A7, SLC12A2, SLC12A2-DT, SLC12A5-AS1, SLC12A6, SLC12A9, SLC15A4, SLC15A5, SLC16A1,
SLC17A5, SLC18A2-AS1, SLC19A1, SLC20A2, SLC22A31, SLC24A1, SLC25A1, SLC25A11, SLC25A12, SLC25A13, SLC25A14, SLC25A16, SLC25A19, SLC25A21, SLC25A25, SLC25A26, SLC25A27, SLC25A28, SLC25A3, SLC25A32, SLC25A36, SLC25A38, SLC25A39, SLC25A40, SLC25A44,
SLC25A45, SLC25A46, SLC25A5, SLC25A5-AS1, SLC25A51, SLC25A53, SLC26A4, SLC26A6, SLC26A7, SLC27A1, SLC27A4, SLC27A5, SLC28A2-AS1, SLC29A4, SLC2A1, SLC2A1-DT, SLC2A11, SLC2A4, SLC2A4RG, SLC2A9, SLC30A5, SLC30A6, SLC30A6-DT, SLC30A7, SLC30A9,
SLC31A1, SLC31A2, SLC33A1, SLC33A2, SLC35A1, SLC35A2, SLC35A3, SLC35A4, SLC35A5, SLC35B1, SLC35B2, SLC35B3, SLC35B4, SLC35E1, SLC35E3, SLC35F5, SLC35F6, SLC35H1, SLC36A1, SLC37A1, SLC37A3, SLC38A1, SLC38A12, SLC38A2, SLC38A2-AS1,
SLC38A6, SLC38A7, SLC38A9, SLC39A1, SLC39A11, SLC39A12-AS1, SLC39A13, SLC39A3, SLC39A6, SLC39A7, SLC39A9, SLC3A2, SLC43A1, SLC44A1, SLC44A2, SLC44A4, SLC45A3, SLC45A4, SLC48A1, SLC49A4, SLC4A1AP, SLC4A2, SLC4A8, SLC4A8-AS1, SLC52A2,
SLC52A3, SLC5A6, SLC5A9, SLC60A1, SLC60A2, SLC60A2-DT, SLC61A1, SLC67A2, SLC68A1, SLC6A15, SLC71A1, SLC71A2, SLC71A3P, SLC75A1, SLC7A6OS, SLC7A7, SLC8A3, SLC9A1, SLC9A3-OT1, SLC9A6, SLC9A7, SLC9A8, SLC9B1, SLC9D1, SLCO2A1,
SLCO3A1, SLF1, SLIRP, SLIRP-OT1, SLIT2, SLK, SLMAP, SLTM, SLU7, SLX4, SLX4IP, SLX9, SMAD2, SMAD4, SMAD5, SMARCA4, SMARCAD1, SMARCAD1-DT, SMARCAL1, SMARCC1, SMARCD1, SMARCD2, SMARCE1, SMC1A, SMC2,
SMC4, SMC4P1, SMC5, SMC6, SMCHD1, SMCR8, SMG1, SMG1P1, SMG1P3, SMG5, SMG6, SMG7, SMG7-AS1, SMG8, SMG9, SMIM12, SMIM13, SMIM14, SMIM14-DT, SMIM15, SMIM19, SMIM20, SMIM22, SMIM26, SMIM30,
SMIM47, SMIM7, SMNDC1, SMOX, SMPD1, SMPD3, SMPD4, SMPD4BP, SMU1, SMUG1, SMYD4, SMYD5, SNAI3-AS1, SNAP23, SNAP29, SNAP47, SNAP91, SNAPC2, SNAPC3, SNAPC4, SNAPC5, SNAPIN, SNCA, SND1, SNF8,
SNHG1, SNHG10, SNHG11, SNHG12, SNHG16, SNHG17, SNHG19, SNHG20, SNHG21, SNHG25, SNHG29, SNHG3, SNHG31, SNHG32, SNHG33, SNHG5, SNHG7, SNIP1, SNORA13, SNORA14B, SNORA16A, SNORA17A, SNORA17B, SNORA21, SNORA26,
SNORA2B, SNORA50C, SNORA57, SNORA62, SNORA63, SNORA70, SNORA71D, SNORA73A, SNORA78, SNORA80B, SNORA84, SNORC, SNORD101, SNORD104, SNORD105, SNORD118, SNORD12C, SNORD13, SNORD15A, SNORD1C, SNORD2, SNORD25, SNORD26, SNORD27, SNORD28,
SNORD42B, SNORD43, SNORD45C, SNORD46, SNORD48, SNORD49A, SNORD50B, SNORD54, SNORD55, SNORD58A, SNORD58B, SNORD59A, SNORD60, SNORD84, SNORD86, SNORD95, SNRNP200, SNRNP25, SNRNP27, SNRNP35, SNRNP40, SNRNP48, SNRNP70, SNRPA, SNRPA1,
SNRPA1-DT, SNRPB, SNRPB2, SNRPC, SNRPD1, SNRPD2, SNRPD3, SNRPE, SNRPF, SNRPF-DT, SNRPG, SNTG2, SNU13, SNUPN, SNW1, SNX1, SNX10-AS1, SNX11, SNX12, SNX13, SNX16, SNX17, SNX18, SNX19, SNX2,
SNX27, SNX29, SNX3, SNX31, SNX4, SNX5, SNX8, SNX9, SOCS1, SOCS4, SOCS5, SOCS7, SOD2, SOD2P1, SON, SORBS3, SOS1, SOX12, SOX13, SOX2-OT, SOX6, SOX9-AS1, SP1, SP140L, SP2,
SP3, SP4, SP7, SPACA6, SPACA9, SPAG1, SPAG16, SPAG4, SPAG5, SPAG7, SPAG8, SPANXB1, SPARC, SPART, SPAST, SPATA13, SPATA17, SPATA2, SPATA20, SPATA2L, SPATA33, SPATA7, SPC24, SPC25, SPCS1,
SPCS2, SPCS3, SPDL1, SPECC1, SPECC1-DT, SPECC1L, SPECC1L-ADORA2A, SPEF1, SPEF2, SPEN, SPG11, SPG21, SPHK2, SPICE1, SPIN2B, SPINK5, SPINK8, SPINT2, SPIRE2, SPNS1, SPOUT1, SPPL2A, SPPL2B, SPRED2, SPRED3,
SPRING1, SPRTN, SPRY1, SPRYD4, SPRYD7, SPSB3, SPTLC1, SPTY2D1, SRA1, SRBD1, SRCAP, SRCAP-AS1, SRCIN1, SRD5A1, SRD5A3, SRD5A3-AS1, SREBF2, SREK1, SREK1IP1, SRFBP1, SRGAP1, SRGAP3, SRP14, SRP14-DT, SRP19,
SRP54, SRP68, SRP72, SRP9, SRPRA, SRPRB, SRR, SRRD, SRRM1, SRRM2, SRRM2-AS1, SRRM3, SRRM5, SRRT, SRSF1, SRSF10, SRSF11, SRSF2, SRSF4, SRSF5, SRSF9, SS18L1, SSBP1, SSBP2, SSBP3,
SSBP4, SSC4D, SSNA1, SSR2, SSR3, SSR4, SSRP1, SSU72, SSU72-AS1, SSX2IP, ST13, ST20, ST20-MTHFS, ST3GAL1, ST3GAL2, ST3GAL3, ST3GAL5, ST7-AS1, ST7-OT4, ST7L, STAG1, STAG1-DT, STAG2, STAG3L3, STAG3L4,
STAG3L5P, STAM, STAM-DT, STAM2, STAMBP, STARD10, STARD3, STARD7, STAT1, STAT2, STAT3, STAT5A, STAT6, STAU1, STEEP1, STIL, STIM1, STIM2, STIP1, STK10, STK11, STK11IP, STK16, STK25, STK3,
STK32C, STK35, STK36, STK40, STMN1, STMN3, STMP1, STN1, STOML1, STOML2, STON1, STON2, STPG1, STPG2, STRADA, STRADB, STRAP, STRIP1, STRN, STRN3, STT3A, STT3A-AS1, STX10, STX16, STX16-NPEPL1,
STX18, STX18-AS1, STX1A, STX1B, STX3, STX4, STX5-DT, STX6, STX8, STXBP4, STXBP5-AS1, STYK1, STYX, STYXL1, SUCLA2, SUCLA2-AS1, SUCLG1, SUCLG2-DT, SUCO, SUDS3, SUGCT, SUGP1, SUGP2, SUGT1, SUGT1-DT,
SUGT1P3, SUGT1P4-STRA6LP, SUGT1P4-STRA6LP-CCDC180, SULF2, SULT6B1, SUMF2, SUMO1, SUMO2, SUMO3, SUMO4, SUPT16H, SUPT20H, SUPT4H1, SUPT5H, SUPT6H, SUPT7L, SUPV3L1, SURF1, SURF2, SURF6, SUV39H2, SV2B, SVIL, SVIL-AS1, SVOP,
SWI5, SWSAP1, SWT1, SYAP1, SYCE2, SYCE3, SYF2, SYMPK, SYN2, SYNCRIP, SYNE1, SYNE2, SYNGAP1, SYNJ1, SYNJ2, SYNJ2BP, SYNJ2BP-COX16, SYNRG, SYP, SYS1, SYS1-DBNDD2, SYT12, SYT3, SYVN1, SZRD1,
SZT2, TAB1, TAB2, TAB3, TACC1, TACC3, TACO1, TADA2A, TADA2B, TADA3, TAF1, TAF10, TAF11, TAF12, TAF13, TAF1A, TAF1A-AS1, TAF1C, TAF2, TAF3, TAF4, TAF5, TAF5L, TAF6, TAF6L,
TAF7, TAF8, TAF9, TAF9B, TAFA1, TAFA2, TAFAZZIN, TAGAP-AS1, TAGLN3, TALDO1, TAMM41, TANGO6, TANK, TAOK1, TAOK2, TAOK3, TAP2, TARBP1, TARBP2, TARDBP, TARS1, TARS2, TAS1R1, TASOR2, TASP1,
TAT-AS1, TATDN1, TATDN3, TAX1BP3, TBC1D1, TBC1D13, TBC1D14, TBC1D15, TBC1D17, TBC1D19, TBC1D2, TBC1D22A, TBC1D22B, TBC1D23, TBC1D29P, TBC1D2B, TBC1D31, TBC1D4, TBC1D8, TBC1D8B, TBC1D9B, TBCB, TBCC, TBCCD1, TBCD,
TBCEL, TBCK, TBK1, TBL2, TBL3, TBP, TBPL1, TBX3, TBX6, TCAF1, TCAIM, TCEA1, TCEA2, TCEAL1, TCEAL4, TCEAL8, TCEANC2, TCERG1, TCF19, TCF25, TCF3, TCF4, TCHP, TCN2, TCOF1,
TCP1, TCP11L1, TCTA, TCTN1, TCTN2, TCTN3, TDG, TDP1, TDP2, TDRD3, TDRKH, TDRKH-AS1, TECPR1, TECPR2, TEDC1, TEDC2, TEFM, TEKT1, TELO2, Telomerase-vert, TENT2, TENT4A, TEP1, TEPSIN, TERC,
TERF1, TERF2, TET2, TEX10, TEX14, TEX2, TEX22, TEX261, TEX38, TEX41, TEX9, TFAM, TFAP2A, TFAP2C, TFB1M, TFB2M, TFCP2, TFDP1, TFDP2, TFEB, TFG, TFIP11, TFIP11-DT, TFPT, TGDS,
TGFA, TGFB2, TGIF1, TGILR, TGOLN2, TGS1, THADA, THAP1, THAP10, THAP11, THAP12, THAP2, THAP3, THAP4, THAP5, THAP6, THAP7, THAP7-AS1, THAP8, THAP9, THAP9-AS1, THBS3, THBS4, THEM4, THEM5,
THEM6, THG1L, THNSL2, THOC1, THOC2, THOC3, THOC5, THOC6, THOC7, THRAP3, THSD4, THTPA, THUMPD1, THUMPD2, THUMPD3, THUMPD3-AS1, THYN1, TIAL1, TICAM2, TICRR, TIGAR, TIGD1, TIGD4, TIGD5, TIGD6,
TIGD7, TIMELESS, TIMM10, TIMM10B, TIMM13, TIMM17A, TIMM21, TIMM22, TIMM23, TIMM23B, TIMM29, TIMM44, TIMM50, TIMM8A, TIMM8B, TIMM9, TIMMDC1, TINAGL1, TINF2, TIPE2, TIPIN, TIPRL, TJAP1, TK1, TKFC,
TKTL1, TLCD1, TLCD3B, TLE1, TLE2, TLE5, TLE6, TLK1, TLN1, TLN2, TLNRD1, TM2D1, TM2D2, TM2D3, TM4SF19-AS1, TM7SF3, TM9SF1, TM9SF3, TM9SF4, TMA16, TMA7, TMBIM4, TMBIM6, TMC4, TMCC2,
TMCO1, TMED1, TMED10, TMED2, TMED3, TMED4, TMED5, TMED7, TMED7-TICAM2, TMED8, TMED9, TMEM101, TMEM102, TMEM106B, TMEM107, TMEM108, TMEM109, TMEM11, TMEM11-DT, TMEM115, TMEM116, TMEM126A, TMEM126B, TMEM127, TMEM128,
TMEM129, TMEM131, TMEM131L, TMEM132A, TMEM134, TMEM135, TMEM138, TMEM147, TMEM147-AS1, TMEM14B, TMEM14B-DT, TMEM14C, TMEM150A, TMEM160, TMEM161A, TMEM161B, TMEM161B-DT, TMEM167A, TMEM167B, TMEM167B-DT, TMEM168, TMEM170A, TMEM175, TMEM177, TMEM179B,
TMEM18, TMEM182, TMEM183A, TMEM184C, TMEM186, TMEM187, TMEM191A, TMEM192, TMEM198B, TMEM203, TMEM208, TMEM209, TMEM212, TMEM214, TMEM216, TMEM217, TMEM218, TMEM222, TMEM223, TMEM230, TMEM231, TMEM232, TMEM234, TMEM237, TMEM242,
TMEM245, TMEM248, TMEM25, TMEM250, TMEM254, TMEM256, TMEM258, TMEM259, TMEM260, TMEM267, TMEM30A-DT, TMEM33, TMEM38A, TMEM39A, TMEM39B, TMEM41A, TMEM41B, TMEM42, TMEM43, TMEM44, TMEM50A, TMEM50B, TMEM51, TMEM51-AS1, TMEM59,
TMEM60, TMEM67, TMEM68, TMEM69, TMEM70, TMEM79, TMEM82, TMEM87A, TMEM87B, TMEM91, TMEM92, TMEM94, TMEM97, TMEM97P1, TMEM9B, TMF1, TMOD3, TMPO, TMPO-AS1, TMPOP2, TMPPE, TMPRSS15, TMSB4X, TMTC3, TMUB1,
TMUB2, TMX1, TMX2, TMX2-CTNND1, TMX3, TNC, TNF, TNFAIP1, TNFAIP8, TNFRSF10B-AS1, TNFRSF1A, TNFSF14, TNIP2, TNK2, TNKS, TNNI3, TNNT1, TNPO1, TNPO2, TNPO3, TNRC6A, TNRC6B, TNRC6C-AS1, TNS2, TNS4,
TOE1, TOGARAM1, TOLLIP, TOLLIP-DT, TOM1, TOM1L2, TOMM20, TOMM22, TOMM40, TOMM40L, TOMM5, TOMM6, TOMM7, TONSL, TOP1, TOP1MT, TOP2A, TOP3A, TOP3B, TOP6BL, TOPBP1, TOPORS, TOR1A, TOR1AIP1, TOR1AIP2,
TOR1B, TOR2A, TOR3A, TOX4, TP53, TP53I11, TP53I3, TP53RK, TPCN1, TPD52L2, TPGS1, TPGS2, TPI1, TPI1P2, TPM1, TPM3, TPP1, TPP2, TPR, TPRA1, TPRG1L, TPRKB, TPST1, TPT1, TPX2,
TRA2A, TRA2B, TRABD, TRABD-AS1, TRADD, TRAF2, TRAF6, TRAF7, TRAFD1, TRAIP, TRAJ16, TRAK2, TRAM1, TRAM2-AS1, TRANK1, TRAP1, TRAPPC1, TRAPPC10, TRAPPC11, TRAPPC12, TRAPPC13, TRAPPC14, TRAPPC2B, TRAPPC2L, TRAPPC3,
TRAPPC4, TRAPPC5, TRAPPC6A, TRAPPC6B, TRAPPC8, TRBV16, TRCR1, TRDJ3, TRDMT1, TREM1, TREX1, TREX2, TRIAP1, TRIB1, TRIB2, TRIB3, TRIM11, TRIM15, TRIM16, TRIM16L, TRIM2, TRIM23, TRIM25, TRIM26, TRIM27,
TRIM33, TRIM35, TRIM37, TRIM39, TRIM4, TRIM41, TRIM44, TRIM46, TRIM52, TRIM56, TRIM6, TRIM6-TRIM34, TRIM68, TRIM72, TRIP10, TRIP11, TRIP12, TRIP13, TRIP4, TRIQK, TRIR, TRIT1, TRMO, TRMT1, TRMT10A,
TRMT10B, TRMT10C, TRMT11, TRMT112, TRMT13, TRMT1L, TRMT2A, TRMT44, TRMT5, TRMT6, TRMT61A, TRMT61B, TRMU, TRNAU1AP, TROAP, TRPC1, TRPC4, TRPC4AP, TRPT1, TRRAP, TRUB1, TRUB2, TSACC, TSC1, TSC2,
TSC22D4, TSEN15, TSEN2, TSEN34, TSFM, TSG101, TSGA10, TSKU, TSKU-AS1, TSLIG1, TSLIG2, TSLIG3B, TSLIG3C, TSN, TSNARE1, TSNAX, TSNAX-DISC1, TSNAX-DT, TSNAXIP1, TSPAN10, TSPAN17, TSPAN19, TSPAN2, TSPAN31, TSPAN4,
TSPOAP1, TSR1, TSR2, TSR3, TSSC4, TSSK6, TSTD2, TTBK1, TTBK2, TTC1, TTC13, TTC14, TTC14-DT, TTC16, TTC17, TTC19, TTC21A, TTC23, TTC23-AS1, TTC23L, TTC23L-AS1, TTC24, TTC27, TTC28, TTC28-AS1,
TTC31, TTC32, TTC33, TTC36-AS1, TTC39B, TTC4, TTC41P, TTC5, TTC7A, TTC8, TTC9C, TTF1, TTF2, TTI1, TTI2, TTK, TTLL1, TTLL11, TTLL12, TTLL4, TTLL5, TTLL6, TTPAL, TUBA3D, TUBA4A,
TUBB, TUBB2A, TUBB2B, TUBB8P1, TUBD1, TUBE1, TUBG1, TUBG2, TUBGCP2, TUBGCP3, TUBGCP4, TUBGCP5, TUBGCP6, TUFM, TULP3, TUSC2, TUT1, TUT7, TVP23B, TWF1, TWF2, TWF2-DT, TWNK, TXLNA, TXLNG,
TXN2, TXNDC12, TXNDC15, TXNDC17, TXNDC5, TXNDC9, TXNL1, TXNL4A, TXNL4B, TXNRD1, TXNRD2, TYK2, TYMS, TYROBP, TYSND1, TYW1, TYW2, TYW3, TYW5, TZMP1, U2AF1, U2AF1L4, U2AF2, U2SURP, U2SURP-AS1,
U47924.1, U47924.2, UACA, UBA1, UBA2, UBA3, UBA5, UBA52, UBA6, UBA6-DT, UBAC1, UBAC2, UBAC2-AS1, UBALD1, UBAP2, UBAP2L, UBB, UBC, UBE2B, UBE2C, UBE2D1, UBE2D2, UBE2D3, UBE2D4, UBE2F,
UBE2F-SCLY, UBE2G1, UBE2G2, UBE2H, UBE2I, UBE2J2, UBE2K, UBE2L6, UBE2M, UBE2N, UBE2O, UBE2Q1, UBE2T, UBE2V1, UBE2V2, UBE2W, UBE2Z, UBE3A, UBE3B, UBE3C, UBE4A, UBE4B, UBFD1, UBIAD1, UBL3,
UBL5, UBL7, UBL7-DT, UBN1, UBN2, UBOX5, UBP1, UBQLN1, UBQLN1-AS1, UBQLN4, UBR1, UBR2, UBR4, UBR7, UBTD1, UBTF, UBXN1, UBXN11, UBXN2A, UBXN2B, UBXN4, UBXN6, UBXN7, UBXN8, UCHL1,
UCHL1-DT, UCHL5, UCK1, UCKL1, UCP3, UEVLD, UFC1, UFD1, UFD1-AS1, UFL1, UFM1, UFSP2, UGCG, UGDH, UGDH-AS1, UGGT1, UGGT2, UHMK1, UIMC1, ULK4, UMAD1, UMPS, UNC45A, UNC50, UNC5CL,
UNC79, UNG, UNK, UPF1, UPF2, UPF3A, UPF3B, UPP2, UQCC1, UQCC2, UQCC3, UQCC4, UQCC6, UQCR10, UQCRB, UQCRB-AS1, UQCRC1, UQCRC2, UQCRFS1-DT, UQCRH, UQCRQ, URAD, URB1, URB2, URGCP,
URM1, UROD, UROS, USB1, USE1, USF1, USF2, USF3, USH1G, USP1, USP10, USP14, USP15, USP16, USP19, USP20, USP21, USP24, USP28, USP3, USP3-AS1, USP30, USP31, USP34, USP35,
USP36, USP37, USP38, USP38-DT, USP39, USP4, USP40, USP42, USP47, USP48, USP5, USP50, USP53, USP54, USP8, USPL1, UST, UTP11, UTP14A, UTP15, UTP18, UTP20, UTP23, UTP25, UTP3,
UTP4, UTP6, UTRN, UTS2B, UTS2R, UVRAG, UVSSA, UXT, VAC14, VAMP3, VAMP4, VAMP7, VAMP8, VANGL2, VAPA, VAPB, VARS1, VARS2, VASP, Vault, VAV3, VAV3-AS1, VBP1, VCAM1, VCF1,
VCF2, VCPIP1, VCPKMT, VDAC2, VDAC3, VEGFA, VEZF1, VEZT, VGLL4, VHL, VIM, VIM-AS1, VIPAS39, VIRMA, VIRMA-DT, VKORC1, VMA12, VMA21, VMA22, VMP1, VNN2, VPS11, VPS13B, VPS13B-DT, VPS13D,
VPS16, VPS18, VPS25, VPS26B, VPS26C, VPS28, VPS29, VPS33A, VPS33B, VPS33B-DT, VPS35, VPS35L, VPS36, VPS37A, VPS37B, VPS39, VPS41, VPS45, VPS4A, VPS4B, VPS50, VPS51, VPS52, VPS53, VPS72,
VPS8, VPS9D1, VRK1, VRK3, VRTN, VSIG10, VSIR, VTA1, VTI1A, VTI1B, VTRNA1-1, VTRNA1-2, VWA8, VWA8-AS1, VWDE, VXN, WAC, WAPL, WAPL-DT, WARS1, WARS2, WARS2-AS1, WAS, WASF1, WASF2,
WASHC2A, WASHC2C, WASHC2FP, WASHC3, WASHC4, WASHC5, WASL-DT, WBP1, WBP11, WBP2, WDCP, WDFY1, WDFY2, WDFY3, WDFY3-AS2, WDHD1, WDPCP, WDR11, WDR11-DT, WDR12, WDR13, WDR18, WDR20, WDR24, WDR25,
WDR26, WDR27, WDR3, WDR31, WDR33, WDR35, WDR35-DT, WDR36, WDR37, WDR38, WDR4, WDR41, WDR43, WDR45, WDR45B, WDR46, WDR47, WDR48, WDR5, WDR53, WDR54, WDR55, WDR59, WDR5B, WDR5B-DT,
WDR6, WDR62, WDR7, WDR70, WDR73, WDR74, WDR75, WDR76, WDR77, WDR81, WDR82, WDR83, WDR83OS, WDR87, WDR89, WDR90, WDR91, WDR93, WDTC1, WEE2-AS1, WFDC3, WHR1, WIPF2, WIPI2, WIZ,
WNK1, WNT6, WRAP53, WRAP73, WRN, WRNIP1, WSB1, WSB2, WSCD1, WTAP, WWC1, WWOX, WWP2, WWTR1, XAB2, XKR4-AS1, XKR6, XKR9, XNDC1N, XPA, XPC, XPNPEP1, XPNPEP3, XPO1, XPO4,
XPO5, XPO6, XPOT, XPR1, XRCC1, XRCC2, XRCC3, XRCC4, XRCC5, XRCC6, XRN1, XRN2, XRRA1, XTBD1, XXYLT1, XYLB, XYLT1, YAE1, YAE1-DT, YAF2, YARS1, YARS2, YBEY, YBX1, YEATS4,
YES1, YIF1A, YIPF2, YIPF3, YIPF4, YIPF5, YIPF6, YIPF7, YJU2, YJU2B, YKT6, YLPM1, YME1L1, YME1L1P2, YRDC, YTHDC1, YTHDC2, YTHDF1, YTHDF2, YWHAB, YWHAE, YWHAG, YWHAQ, YY1, YY1AP1,
Y_RNA, Z82173.1, Z82214.1, Z93241.1, Z94721.1, Z98752.4, Z99774.1, ZAR1L, ZBED11, ZBED5, ZBED5-AS1, ZBED6, ZBED8L, ZBTB1, ZBTB11, ZBTB11-AS1, ZBTB14, ZBTB17, ZBTB20, ZBTB21, ZBTB26, ZBTB3, ZBTB35, ZBTB37, ZBTB40,
ZBTB41, ZBTB43, ZBTB45, ZBTB48, ZBTB49, ZBTB5, ZBTB6, ZBTB7A, ZBTB7B, ZBTB9, ZC2HC1C, ZC3H10, ZC3H11A, ZC3H13, ZC3H14, ZC3H15, ZC3H18, ZC3H3, ZC3H6, ZC3H7A, ZC3HAV1L, ZC3HC1, ZC4H2, ZCCHC10, ZCCHC14,
ZCCHC17, ZCCHC4, ZCCHC7, ZCCHC8, ZCCHC9, ZCRB1, ZCWPW1, ZCWPW2, ZDHHC12, ZDHHC16, ZDHHC17, ZDHHC23, ZDHHC3, ZDHHC4, ZDHHC5, ZDHHC6, ZDHHC7, ZEB1, ZEB1-AS1, ZER1, ZFAND1, ZFAND2A, ZFAND2A-DT, ZFAND4, ZFAS1,
ZFAT, ZFC3H1, ZFHX2, ZFP1, ZFP14, ZFP2, ZFP3, ZFP3-DT, ZFP36, ZFP37, ZFP41, ZFP62, ZFP64, ZFP90, ZFP91, ZFP91P1, ZFPL1, ZFR, ZFTRAF1, ZFX, ZFX-AS1, ZFYVE1, ZFYVE19, ZFYVE21, ZFYVE26,
ZFYVE27, ZFYVE28, ZGPAT, ZGRF1, ZHX1, ZHX1-C8orf76, ZIK1, ZKSCAN1, ZKSCAN2, ZKSCAN2-DT, ZKSCAN3, ZKSCAN4, ZKSCAN5, ZKSCAN8, ZMAT2, ZMAT3, ZMAT5, ZMIZ2, ZMPSTE24, ZMYM1, ZMYM4, ZMYND12, ZMYND8, ZNF100, ZNF106,
ZNF107, ZNF112, ZNF12, ZNF121, ZNF133, ZNF134, ZNF136, ZNF138, ZNF140, ZNF141, ZNF142, ZNF143, ZNF143-AS1, ZNF146, ZNF148, ZNF155, ZNF16, ZNF165, ZNF169, ZNF17, ZNF174, ZNF175, ZNF18, ZNF180, ZNF181,
ZNF184, ZNF185, ZNF189, ZNF19, ZNF195, ZNF2, ZNF200, ZNF202, ZNF205, ZNF207, ZNF211, ZNF212, ZNF213, ZNF213-AS1, ZNF217, ZNF219, ZNF221, ZNF222, ZNF223, ZNF224, ZNF225, ZNF225-AS1, ZNF226, ZNF227, ZNF23,
ZNF230, ZNF230-DT, ZNF232, ZNF232-AS1, ZNF233, ZNF234, ZNF235, ZNF239, ZNF24, ZNF25, ZNF25-DT, ZNF250, ZNF251, ZNF252P, ZNF252P-AS1, ZNF256, ZNF26, ZNF260, ZNF263, ZNF264, ZNF266, ZNF267, ZNF268, ZNF271P, ZNF273,
ZNF274, ZNF276, ZNF277, ZNF281, ZNF282, ZNF283, ZNF286A, ZNF292, ZNF3, ZNF30, ZNF300, ZNF302, ZNF304, ZNF316, ZNF317, ZNF32, ZNF320, ZNF324, ZNF324B, ZNF326, ZNF329, ZNF331, ZNF333, ZNF335, ZNF337,
ZNF337-AS1, ZNF33A, ZNF33B, ZNF34, ZNF341-AS1, ZNF343, ZNF346, ZNF35, ZNF350, ZNF354A, ZNF354B, ZNF354C, ZNF367, ZNF37A, ZNF37BP, ZNF383, ZNF384, ZNF391, ZNF394, ZNF397, ZNF398, ZNF407, ZNF407-AS1, ZNF408, ZNF410,
ZNF414, ZNF416, ZNF417, ZNF418, ZNF419, ZNF425, ZNF426, ZNF426-DT, ZNF429, ZNF43, ZNF430, ZNF432, ZNF433-AS1, ZNF436, ZNF436-AS1, ZNF44, ZNF444, ZNF446, ZNF449, ZNF45, ZNF451, ZNF460, ZNF460-AS1, ZNF461, ZNF473,
ZNF48, ZNF484, ZNF485, ZNF487, ZNF490, ZNF492, ZNF493, ZNF500, ZNF501, ZNF502, ZNF507, ZNF510, ZNF511, ZNF511-PRAP1, ZNF512, ZNF512B, ZNF513, ZNF514, ZNF517, ZNF518A, ZNF519, ZNF524, ZNF526, ZNF527, ZNF528,
ZNF528-AS1, ZNF530, ZNF540, ZNF543, ZNF544, ZNF546, ZNF547, ZNF548, ZNF549, ZNF550, ZNF551, ZNF552, ZNF554, ZNF556, ZNF557, ZNF558, ZNF559, ZNF559-ZNF177, ZNF561, ZNF561-AS1, ZNF562, ZNF564, ZNF565, ZNF566, ZNF566-AS1,
ZNF567, ZNF568, ZNF569, ZNF56P, ZNF570, ZNF571, ZNF572, ZNF573, ZNF576, ZNF577, ZNF579, ZNF580, ZNF581, ZNF582, ZNF582-DT, ZNF584, ZNF585A, ZNF585B, ZNF586, ZNF587, ZNF587B, ZNF589, ZNF592, ZNF593, ZNF594,
ZNF594-DT, ZNF595, ZNF596, ZNF598, ZNF599, ZNF605, ZNF606-AS1, ZNF607, ZNF613, ZNF614, ZNF616, ZNF619, ZNF621, ZNF622, ZNF623, ZNF624, ZNF627, ZNF628, ZNF629, ZNF630, ZNF639, ZNF646, ZNF649, ZNF649-AS1, ZNF653,
ZNF655, ZNF658, ZNF660, ZNF667, ZNF667-AS1, ZNF668, ZNF669, ZNF670, ZNF670-ZNF695, ZNF671, ZNF674, ZNF674-AS1, ZNF675, ZNF677, ZNF678, ZNF682, ZNF684, ZNF687, ZNF688, ZNF689, ZNF691, ZNF691-DT, ZNF692, ZNF692-DT, ZNF695,
ZNF696, ZNF697, ZNF7, ZNF708, ZNF718, ZNF721, ZNF724, ZNF726, ZNF729, ZNF736, ZNF737, ZNF738, ZNF74, ZNF740, ZNF746, ZNF747, ZNF747-DT, ZNF749, ZNF75A, ZNF75D, ZNF76, ZNF764, ZNF765, ZNF767P, ZNF768,
ZNF77, ZNF770, ZNF772, ZNF773, ZNF774, ZNF775, ZNF775-AS1, ZNF776, ZNF778, ZNF778-DT, ZNF780B, ZNF782, ZNF784, ZNF785, ZNF786, ZNF787, ZNF789, ZNF79, ZNF790, ZNF790-AS1, ZNF791, ZNF793, ZNF793-AS1, ZNF8, ZNF8-DT,
ZNF8-ERVK3-1, ZNF800, ZNF805, ZNF808, ZNF81, ZNF814, ZNF818P, ZNF821, ZNF829, ZNF830, ZNF831, ZNF837, ZNF839, ZNF84, ZNF84-DT, ZNF843, ZNF85, ZNF850, ZNF850-DT, ZNF852, ZNF862, ZNF865, ZNF875, ZNF892, ZNF90,
ZNF92, ZNF98, ZNF99, ZNFX1, ZNG1E, ZNHIT1, ZNHIT2, ZNHIT3, ZNHIT6, ZNRD2, ZNRF1, ZPLD1, ZPR1, ZRANB2, ZRANB2-DT, ZRANB3, ZRSR2, ZSCAN10, ZSCAN12, ZSCAN16, ZSCAN16-AS1, ZSCAN2, ZSCAN20, ZSCAN21, ZSCAN22,
ZSCAN23, ZSCAN25, ZSCAN26, ZSCAN29, ZSCAN30, ZSCAN32, ZSCAN5A, ZSCAN5A-AS1, ZSCAN9, ZSWIM1, ZSWIM3, ZSWIM8, ZSWIM9, ZUP1, ZW10, ZWILCH, ZWINT, ZXDC, ZZEF1, ZZZ3
